Familial cervical artery dissection
Homo sapiens, DisGeNET, all sources

UMLS: C4755308
Class: Disease or Syndrome

Score below 0.1, mostly text-mined (9):
ARG1, LRP6, NPY, UGT1A10, UGT1A8, UGT1A7, UGT1A6, UGT1A4, UGT1A1
